Organism: Mus musculus
Source: MSigDB 2026.2.Mm, Mammalian Phenotype Ontology

Members (27):
Actrt3 Apob Arrdc5 Catsper1 Catsper2 Cfap97d1 Dkkl1 Dnah1 Fer1l5 Fyn Garin1b Garin2 Garin3 Garin4 Garin5a Garin5b Gm773 Grid2 Irgc Kif9 Kmt2e Prnd Prss21 Prss54 Smcp
Tex46 Tnp2

Gene set: MP_IMPAIRED_SPERM_PENETRATION_OF_ZONA_PELLUCIDA
reduced ability or inability of sperm to infiltrate the zona pellucida in order to reach the oocyte; the process involves digestive enzymes from a modified lysosome called the acrosome, situated at the head of the sperm
Exact source: MP:0030976
